# synovial sarcoma

Organism: Saccharomyces cerevisiae S288C
Source: Alliance of Genome Resources disease annotations
Evidence codes: IEA electronic annotation

A synovium cancer which develops in the synovial membrane of the joints.

Associated genes (2):
- SNF5 (Snf5p): marker via orthology, IEA based on SMARCB1 (Hsa)
- SFH1 (Sfh1p): marker via orthology, IEA based on SMARCB1 (Hsa)

Identifier: DOID:5485
Synonyms: synovial sarcomas; Synovioma; synoviomas
Parent terms: is a sarcoma; is a synovium cancer; is a Connective Tissue Neoplasms
